GO term: axonemal central apparatus
Species: Xenopus laevis
Database: Gene Ontology annotations
Description: Part of the 9+2 axoneme, that occurs in most motile cilia, consisting of the pair of two single central microtubules and their associated structures which include the central pair projections, the central pair bridges linking the two tubules, and the central pair caps which are attached to the distal or plus ends of the microtubules.
Identifier: GO:1990716
Parent terms: is a cellular anatomical structure; part of axoneme
Aspect: cellular component
Evidence codes: ISS sequence or structural similarity

Genes annotated directly (1):
- spef1.S (sperm flagellar 1 S homeolog): located in, ISS
